regulation of organelle organization (GO:0033043)
Danio rerio, FishEnrichr library GO Biological Process 2018

Set type: genes annotated to a Gene Ontology biological process

Genes (25):
- clec16a (C-type lectin domain containing 16A)
- cplane2 (ciliogenesis and planar polarity effector 2)
- dmxl2 (Dmx like 2)
- dnm1l (dynamin 1L)
- preb (prolactin regulatory element binding)
- prkn (parkin RBR E3 ubiquitin protein ligase)
- rhot1a (ras homolog family member T1a)
- rhot1b (ras homolog family member T1)
- rhot2 (ras homolog family member T2)
- rock1 (Rho-associated, coiled-coil containing protein kinase 1)
- sar1ab (secretion associated, Ras related GTPase 1Ab)
- sar1b (secretion associated, Ras related GTPase 1B)
- sec23a (Sec23 homolog A, coat complex II component)
- sec23b (SEC23 homolog B, coat complex II component)
- si:dkey-32e23
- slc25a1a (solute carrier family 25 member 1a)
- stmn1a (stathmin 1a)
- stmn1b (stathmin 1b)
- stmn2a (stathmin 2a)
- stmn2b (stathmin 2b)
- stmn3 (stathmin-like 3)
- stmn4 (stathmin-like 4)
- stmn4l (stathmin-like 4, like)
- stmnd1 (stathmin domain containing 1)
- tbc1d25 (TBC1 domain family, member 25)
